Set: XY Female
Species: Homo sapiens
Database: Enrichr library Rare Diseases GeneRIF ARCHS4 Predictions
Set type: genes associated with a disease
Resource: https://www.ncbi.nlm.nih.gov/gene/about-generif

Genes (200):
A1CF, ABAT, AC008132.13, AC010980.2, AC090958.5, AC108938.5, ACMSD, ACSM2A, ACSS3, ADAM7, ADH6, AFDN, AGT, AHSG, ALB, ALDH3A2, AMH, AMHR2, ANG, AOX1, APOH, ARMC3, AS3MT, ASGR1, ATRN,
AVPR1A, BBOF1, BMS1P7, C11orf97, C16orf82, C2CD2, C4A, C4B, C7, CATSPERZ, CCDC179, CCDC180, CCDC183, CDC14B, CDIPTOSP, CFAP61, CFAP99, CFI, CIMIP2B, CITED1, CLCN3, CLEC4M, COBLL1, COL27A1, CPB2,
CST13P, CT62, CXorf51B, CYP11A1, CYP11B1, CYP17A1, CYP21A2, CYP51A1, DAG1, DENND2B, DHCR24, DHCR7, DHH, DLG5, DNAJB13, DNALI1, DRC7, EHBP1, EMILIN3, ENKUR, EPHX1, F11, F2, FAM187A, FAM236A,
FATE1, FDX1, FDXR, FER1L5, FOXG1, FOXL2, FREM2, FSHR, GASK1B, GATA4, GATM, GNRHR, GRAMD1B, GRB14, GREB1, GS1-259H13.13, GSTA1, GSTA3, H2AC1, H2BC1, H3-4, HGD, HPN, HS2ST1, HS6ST1,
HSD3B2, HSPG2, IHH, INHA, INHBB, INSL3, ITIH2, ITIH3, KCNK3, KIZ, LAMB2, LDLR, LRP11, LYVE1, MC2R, MPDZ, MST1, MST1L, MST1P2, NBPF1, NBPF5P, NCBP2L, NR5A1, NRK, NTSR2,
OBSL1, PAH, PAPSS2, PCSK6, PDXDC1, PEG3, PGRMC1, POM121L9P, POR, PPP1R2B, PRKAR2B, PROS1, PRUNE2, RBP1, RGN, RNASE11, RNASE4, RP1-172N19.1, RP11-119J18.1, RP11-1221G12.2, RP11-1223D19.1, RP11-215A19.2, RP11-322N21.2, RP11-402G3.3, RP11-844P9.2,
RP11-903H12.5, RP5-905H7.10, RP5-937E21.8, SCAMP1, SCARB1, SEMA4G, SERPINA5, SERPIND1, SERPINF1, SERPINF2, SIGLEC11, SLC13A5, SLC16A9, SLC22A23, SLC23A2, SLC26A1, SLC35F5, SLC47A1, SMARCA1, SMIM10L2A, SPON2, STAR, STRN3, SULT2A1, TAB3,
TBX3, TF, TGFBR3, TM7SF2, TMEM181, TMEM247, TMT1A, TNXA, TP53TG3, TPTE, TPTE2P2, TRPC5OS, TSSK1B, TTC6, TUBA3C, TUBA3D, TUBA3E, UBXN8, UGT2B10, VSTM4, XX-FW81066F1.2, ZBTB20, ZNF275, ZNF385B, ZNF518A
